Organism: Homo sapiens
Source: CellMarker 2.0
Tissue: Kidney
Condition: normal

Marker genes (6):
- DHRS2 (dehydrogenase/reductase 2): experiment (PMID 30093597)
- KRT5 (keratin 5): experiment (PMID 30093597)
- NECTIN4 (nectin cell adhesion molecule 4): reported as PVRL4; experiment (PMID 30093597)
- S100P (S100 calcium binding protein P): experiment (PMID 30093597)
- TP63 (tumor protein p63): experiment (PMID 30093597)
- UPK1B (uroplakin 1B): experiment (PMID 30093597)

Cell type: Urothelium cell, Kidney
Papers: Single-cell transcriptomes from human kidneys reveal the cellular identity of renal tumors. Science (New York, N.Y.) 2018 (PMID 30093597)
